# Heterochromia Iridis

Organism: Homo sapiens
Source: Rat Genome Database disease ontology annotations
Evidence codes: IAGP association of genotype and phenotype

Genes annotated directly (12):
- DYNC1H1 (dynein cytoplasmic 1 heavy chain 1): IAGP from ClinVar PMID:18466635
- SPTAN1 (spectrin alpha, non-erythrocytic 1): IAGP from ClinVar PMID:28492532
- TTN (titin): IAGP from ClinVar PMID:25741868
- KMT2A (lysine methyltransferase 2A): IAGP from ClinVar PMID:28492532
- NAA15 (N-alpha-acetyltransferase 15, NatA auxiliary subunit): IAGP from ClinVar PMID:25741868
- TICAM1 (TIR domain containing adaptor molecule 1): IAGP from ClinVar PMID:25741868
- EFTUD2 (elongation factor Tu GTP binding domain containing 2): IAGP from ClinVar PMID:25741868
- PTCH1 (patched 1): IAGP from ClinVar PMID:25637381
- MITF (melanocyte inducing transcription factor): IAGP from ClinVar PMID:16199547; IAGP from ClinVar PMID:25741868
- GJB2 (gap junction protein beta 2): IAGP from ClinVar PMID:10508996
- PAX3 (paired box 3): IAGP from ClinVar PMID:1347148
- TYR (tyrosinase): IAGP from ClinVar PMID:16907708

Identifier: DOID:9007388
Synonyms: asymmetry in the pigmentation of the irides; pigmentary abnormality of the anterior segment of the eye
Parent terms: is a pigmentation disease; is a iris disease
